microRNA set: T-helper 1 cell activation (GO:0035711)
Species: Rattus norvegicus
Database: miEAA, GO Annotations indirect mature

microRNAs (1):
rno-miR-141-3p
